Gene set: Intermediate Cell Of Ureter urothelium - Ureter
Species: Homo sapiens
Database: Enrichr library HuBMAP ASCTplusB augmented 2022
Set type: marker genes of a cell type
Resource: https://hubmapconsortium.github.io/ccf-asct-reporter/

Genes (102):
KRT13, RP11-270B14.1, RP11-270C12.3, RP11-270F18.2, RP11-270L13.1, RP11-270M14.1, RP11-271C24.3, RP11-271K11.1, RP11-271K11.5, RP11-271K11.6, RP11-272G22.1, RP11-272G22.2, RP11-272G22.3, RP11-272J7.6, RP11-272L13.2, RP11-272L13.4, RP11-272M24.2, RP11-272P10.3, RP11-273P3.1, RP11-274B18.3, RP11-274B21.1, RP11-274B21.12, RP11-274B21.13, RP11-274B21.2, RP11-274B21.3,
RP11-274B21.4, RP11-274B21.5, RP11-274E6.1, RP11-274E7.1, RP11-274E7.2, RP11-274J15.2, RP11-281B1.2, RP11-281H11.2, RP11-281J9.1, RP11-281O15.2, RP11-281O15.5, RP11-281O15.7, RP11-281P11.1, RP11-282M16.1, RP11-282M24.1, RP11-283C24.2, RP11-284B18.3, RP11-284H12.1, RP11-284L19.1, RP11-285A15.1, RP11-285M22.2, RP11-286B5.1, RP11-286H14.1, RP11-286H14.2, RP11-286H14.4,
RP11-286N22.8, RP11-287D1.3, RP11-287F9.1, RP11-287J9.1, RP11-288C17.1, RP11-288C17.3, RP11-288D15.1, RP11-288E14.2, RP11-288G3.3, RP11-288G3.4, RP11-288H12.3, RP11-288K12.1, RP11-289A15.1, RP11-289E15.1, RP11-289I10.2, RP11-289I10.3, RP11-289K10.1, RP11-28B23.1, RP11-28O3.1, RP11-28P17.3, RP11-290D2.5, RP11-290H9.2, RP11-290I21.2, RP11-290L1.4, RP11-290L1.6,
RP11-290L1.7, RP11-290L7.3, RP11-290L7.5, RP11-290O12.1, RP11-290P14.2, RP11-291C6.1, RP11-291H24.1, RP11-291L19.1, RP11-291L22.9, RP11-291O7.1, RP11-292B8.2, RP11-292I17.1, RP11-292K15.1, RP11-292K15.2, RP11-293A21.2, RP11-293B20.2, RP11-293B7.1, RP11-293D9.2, RP11-293F5.8, RP11-293G6__B.8, RP11-293I14.2, RP11-293K19.1, RP11-294C11.1, RP11-294C11.10, RP11-294C11.11,
RP11-294C11.3, TP63
